Gene set: NCI-H1573
Species: Homo sapiens
Database: Harmonizome dataset Klijn et al., Nat. Biotechnol., 2015 Cell Line Gene Mutation Profiles
Description: disease: adenocarcinoma (lung primary) (Cell Line Ontology, CLO_0008002)
Set type: cell line
Association: gene-cell line associations by mutation of gene in cell line
Measurement: single nucleotide polymorphism by microarray

Genes (492):
ABCA12, ABCC2, ABCC3, ABCG2, ABRAXAS2, ACBD5, ACOX3, ACSM1, ACTN4, ACTR6, ACVR2B, ACY1, ADAM12, ADARB1, ADD3, ADGRB2, ADGRL2, ADGRV1, AGO2, AGRN, AHCTF1, ALDH7A1, ALG6, ALKBH3, AMOT,
ANAPC1, ANKRD52, ANKS1A, ANO3, ANXA9, AP4E1, APBA2, ARFGEF3, ARHGAP1, ASAP3, ASPM, ASXL1, ATF7IP, ATP7A, AUNIP, BABAM1, BACH1, BAZ1A, BAZ2A, BCL2L13, BCR, BICD2, BLM, BLTP1, BLTP3A,
BRAT1, BSDC1, BTN2A2, BTN3A1, C1QL1, C2CD2, C5orf34, C8orf44-SGK3, C8orf76, CACNA2D1, CACNB4, CADM1, CAMKK2, CASP7, CASP8AP2, CCM2, CCNA1, CCSER1, CCSER2, CD276, CDC16, CDC20, CDCP1, CDH11, CDH17,
CDH24, CDK5RAP1, CELSR2, CEP120, CEP70, CEP76, CFAP97, CHD3, CHD8, CHERP, CHMP4A, CIC, CKAP5, CLEC16A, CLEC7A, CLPB, COA1, COL17A1, COMMD2, COPS2, CORO2A, CPNE3, CPVL, CRABP1, CRYBG3,
CTDSPL, CUL4B, CWC15, CWF19L2, DAAM1, DARS2, DDX19A, DDX21, DDX60, DELE1, DENND4A, DET1, DIO3, DIS3, DLX6, DNAJA2, DNAJC13, DOCK1, DOCK7, DOK5, DOP1B, DRAM2, DSN1, DSP, DST,
E2F7, ECT2, EDEM3, EGF, EIF1AD, EIF4G1, ELOVL4, ENDOD1, ENOX2, ENTPD7, EP400, EPAS1, EPS8L2, ERBB3, ESRP2, ETNPPL, EXD2, EXOC6B, EZH2, F2R, FAM199X, FAM43A, FANCF, FASTKD2, FBLN1,
FBRS, FBRSL1, FBXW7, FBXW9, FLII, FNIP1, FOXP1, FRAT2, FRYL, FUCA1, FUT9, FZD10, GAB1, GALNT11, GANC, GARS1, GATAD1, GCN1, GDA, GEMIN5, GEN1, GIN1, GOLM2, GPRIN1, GPS1,
GSTCD, GTF2F1, GTF2H3, GTF3C1, HASPIN, HDAC8, HDHD5, HIRIP3, HMOX2, HOMER1, HOXA7, HSD17B4, HSPA12A, HSPG2, IFT38, IGFBP2, INTS7, IQCK, IRAK1, ISG20, ITCH, ITGA2, ITGA2B, ITGA6, ITPRID2,
ITSN1, JAK3, JRK, KANSL1L, KATNIP, KCNV1, KDM3A, KEAP1, KIAA2013, KIF15, KIF20A, KIF2C, KIF3A, KLHL2, KLHL9, KMT2B, KMT2D, KNTC1, KRAS, KRT5, LAMC1, LAP3, LARP6, LARP7, LATS1,
LCORL, LGALS3BP, LGR6, LIMCH1, LIMK1, LINC01588, LMBRD2, LMF2, LRATD2, LRRC23, LRRC8C, LRRFIP2, LTBR, LTN1, MACF1, MACIR, MAGI1, MAL2, MAN2A2, MAP3K3, MAP3K4, MAP4, MARK1, MBD6, MCF2L,
MCL1, MCTP2, MED4, METTL9, MFSD6, MGAM, MGAT4B, MGRN1, MIGA1, MKNK1, MKRN3, MLH1, MLPH, MON2, MPP2, MRPL49, MTERF3, MYCBP2, MYEF2, MYG1, MYLIP, MYO1D, MYO5A, MYO5B, MYO5C,
MYO9A, MYO9B, MYOF, N4BP2, NBAS, NBEA, NCAPH, NCOR2, NECTIN1, NEK1, NELFA, NEMF, NOA1, NOC4L, NOL7, NPNT, NSUN2, NUP42, OBSL1, ODAD1, OSBPL1A, OSTF1, OTUB1, P3H2, PAG1,
PALLD, PAQR4, PARP10, PBX1, PCCB, PCDH1, PDCD6IP, PDE4B, PDLIM5, PECR, PEG10, PEX11A, PEX11G, PEX6, PHIP, PHRF1, PIAS1, PIK3C3, PIK3R1, PINX1, PITX1, PJA2, PLEKHG3, PLEKHO2, PLTP,
PLXNA1, PNPLA8, POLDIP3, POLR2C, POLR3E, PPP1R15B, PPP6R2, PRRC2B, PRRC2C, PRTN3, PSD3, PSD4, PSEN2, PTDSS2, PTK6, PTPN3, PUS1, RAB11A, RAI14, RALGAPA2, RAPGEF6, RBM28, RBX1, RECQL4, RHBDD3,
RIMS3, RIPPLY2, RMND5A, RNF43, ROBO1, RPAP1, RPS6KA2, RTCA, RTKN2, RUFY1, SACS, SAMD1, SAMD11, SCML2, SEMA3A, SEMA4C, SEMA4F, SENP6, SGK3, SGMS1, SH3BP4, SHLD1, SHOX2, SLAMF8, SLC17A5,
SLC19A1, SLC25A13, SLC25A32, SLC26A10P, SLC26A2, SLC35D4, SLC38A12, SLC3A2, SLC4A2, SLCO3A1, SLU7, SMARCA4, SMC2, SMCHD1, SMG7, SMPD1, SMPDL3B, SMYD5, SNAPC5, SNX33, SNX6, SORD, SP4, SPART, SPATS2L,
SPINT1, SPRED1, SPRY1, SPTY2D1, SRSF4, SSH2, STK11, STOX2, STX18, SUPT6H, SUSD2, SYNE1, SYT5, TACC2, TAF1D, TAF5L, TANGO6, TARBP2, TASOR2, TBC1D14, TBC1D22A, TGS1, THADA, THAP9, THEM4,
TM9SF3, TMEM134, TMEM184B, TMEM209, TMEM63A, TMEM63B, TMPO, TNRC6A, TOGARAM1, TP53, TPCN2, TRANK1, TRERF1, TRIM7, TRMT13, TRPM4, TRPS1, TSEN34, TTC12, TTLL5, TUBGCP2, TUT7, UBE2F, UBE2O, UBE3A,
UBIAD1, UBR5, UPF2, USP16, USP37, USP54, USP9X, UTP25, VAV3, VCP, VCPIP1, VPS13A, VPS18, WASF3, WASHC5, WDR25, WHRN, XPNPEP3, XRCC5, XXYLT1, YTHDC1, ZBED4, ZBTB14, ZBTB3, ZFYVE26,
ZFYVE9, ZHX1-C8orf76, ZNF184, ZNF197, ZNF219, ZNF436, ZNF503, ZNF559, ZNF579, ZNF598, ZNF609, ZNF653, ZNF672, ZNF711, ZNF746, ZRANB2, ZWINT
